# regulation of mesenchymal cell proliferation

Organism: Homo sapiens
Source: Harmonizome dataset GO Biological Process Annotations 2025
Set type: biological process
Association: gene-biological process associations from curated gene annotations
Measurement: association by literature curation

Any process that modulates the frequency, rate or extent of mesenchymal cell proliferation. A mesenchymal cell is a cell that normally gives rise to other cells that are organized as three-dimensional masses, rather than sheets. (Gene Ontology, GO_0010464)

Genes (12):
- CHRD (chordin)
- CTNNBIP1 (catenin beta interacting protein 1)
- FGFR2 (fibroblast growth factor receptor 2)
- LRP5 (LDL receptor related protein 5)
- MYC (MYC proto-oncogene, bHLH transcription factor)
- PDGFA (platelet derived growth factor subunit A)
- PHF14 (PHD finger protein 14)
- SOX9 (SRY-box transcription factor 9)
- STAT1 (signal transducer and activator of transcription 1)
- TBX1 (T-box transcription factor 1)
- TGFBR2 (transforming growth factor beta receptor 2)
- WNT5A (Wnt family member 5A)

Link: http://amigo.geneontology.org/amigo/term/GO:0010464
